Organism: Homo sapiens
Source: Probes & Drugs

Targets (56):
- NR1I2 (nuclear receptor subfamily 1 group I member 2): biochemical pActivity 5.2
- KCNN1 (potassium calcium-activated channel subfamily N member 1): inhibitor
- CYP2C9 (cytochrome P450 family 2 subfamily C member 9): cellular pActivity 6.52
- CACNA2D2 (calcium voltage-gated channel auxiliary subunit alpha2delta 2): inhibitor
- CACNB1 (calcium voltage-gated channel auxiliary subunit beta 1): inhibitor
- KCNH2 (potassium voltage-gated channel subfamily H member 2): biochemical pActivity 5.0; cellular pActivity 5.0
- MTOR (mechanistic target of rapamycin kinase): cellular pActivity 4.73
- CACNA1H (calcium voltage-gated channel subunit alpha1 H): inhibitor
- KCNN3 (potassium calcium-activated channel subfamily N member 3): inhibitor
- PMP22 (peripheral myelin protein 22): biochemical pActivity 4.07
- KCNMB1 (potassium calcium-activated channel subfamily M regulatory beta subunit 1): inhibitor
- CACNA1S (calcium voltage-gated channel subunit alpha1 S): inhibitor, antagonist; biochemical pActivity 6.0
- SCN8A (sodium voltage-gated channel alpha subunit 8): biochemical pActivity 4.44
- PDE1C (phosphodiesterase 1C): biochemical pActivity 5.73
- SCN9A (sodium voltage-gated channel alpha subunit 9): biochemical pActivity 4.44
- CACNA1F (calcium voltage-gated channel subunit alpha1 F): blocker; biochemical pActivity 9.46; cellular pActivity 7.52; drug target
- ABCG2 (ATP binding cassette subfamily G member 2 (JR blood group)): cellular pActivity 4.68
- SLC6A3 (solute carrier family 6 member 3): biochemical pActivity 4.49
- SCN3A (sodium voltage-gated channel alpha subunit 3): biochemical pActivity 4.44
- KCNMB3 (potassium calcium-activated channel subfamily M regulatory beta subunit 3): inhibitor
- NR3C1 (nuclear receptor subfamily 3 group C member 1): biochemical pActivity 4.74
- KCNMA1 (potassium calcium-activated channel subfamily M alpha 1): inhibitor
- SCN10A (sodium voltage-gated channel alpha subunit 10): biochemical pActivity 4.44
- CACNB4 (calcium voltage-gated channel auxiliary subunit beta 4): inhibitor
- CYP2C19 (cytochrome P450 family 2 subfamily C member 19): cellular pActivity 5.52
- ADORA3 (adenosine A3 receptor): cellular pActivity 5.08
- MAPT (microtubule associated protein tau): biochemical pActivity 4.4
- KCNN2 (potassium calcium-activated channel subfamily N member 2): inhibitor
- PTAFR (platelet activating factor receptor): biochemical pActivity 4.13
- KCNMB2 (potassium calcium-activated channel subfamily M regulatory beta subunit 2): inhibitor
- SCN1A (sodium voltage-gated channel alpha subunit 1): biochemical pActivity 4.44
- SLC29A1 (solute carrier family 29 member 1 (Augustine blood group)): biochemical pActivity 4.8
- GMNN (geminin DNA replication inhibitor): biochemical pActivity 5.0
- CNR1 (cannabinoid receptor 1): cellular pActivity 4.66
- BLM (BLM RecQ like helicase): biochemical pActivity 4.55
- ADORA2A (adenosine A2a receptor): biochemical pActivity 4.64
- KCNMB4 (potassium calcium-activated channel subfamily M regulatory beta subunit 4): inhibitor
- TRPA1 (transient receptor potential cation channel subfamily A member 1): cellular pActivity 5.42
- ADRB3 (adrenoceptor beta 3): biochemical pActivity 4.82
- ABCB1 (ATP binding cassette subfamily B member 1): cellular pActivity 4.17
- LMNA (lamin A/C): biochemical pActivity 5.15
- SCN4A (sodium voltage-gated channel alpha subunit 4): biochemical pActivity 4.44
- FTL (ferritin light chain): biochemical pActivity 4.65
- ADORA1 (adenosine A1 receptor): biochemical pActivity 5.05
- SCN11A (sodium voltage-gated channel alpha subunit 11): biochemical pActivity 4.44
- CACNA2D1 (calcium voltage-gated channel auxiliary subunit alpha2delta 1): inhibitor
- ABCB11 (ATP binding cassette subfamily B member 11): biochemical pActivity 4.6; cellular pActivity 4.65
- SCN2A (sodium voltage-gated channel alpha subunit 2): biochemical pActivity 4.44
- CACNA1D (calcium voltage-gated channel subunit alpha1 D): inhibitor; biochemical pActivity 8.4
- SCN5A (sodium voltage-gated channel alpha subunit 5): biochemical pActivity 4.44
- CACNB3 (calcium voltage-gated channel auxiliary subunit beta 3): inhibitor
- CACNB2 (calcium voltage-gated channel auxiliary subunit beta 2): inhibitor
- CACNA1C (calcium voltage-gated channel subunit alpha1 C): blocker; biochemical pActivity 9.46; cellular pActivity 7.52; drug target
- SCN7A (sodium voltage-gated channel alpha subunit 7): biochemical pActivity 4.44
- CACNA1A (calcium voltage-gated channel subunit alpha1 A): inhibitor
- KCNN4 (potassium calcium-activated channel subfamily N member 4): inhibitor; biochemical pActivity 6.85

Compound: NITRENDIPINE
